inositol hexakisphosphate 1-kinase activity
Caenorhabditis elegans, Gene Ontology annotations

Catalysis of the reaction: 1D-myo-inositol hexakisphosphate + ATP = 1-diphospho-1D-myo-inositol 2,3,4,5,6-pentakisphosphate + ADP.

Identifier: GO:0052723
Parent terms: is a inositol hexakisphosphate kinase activity
Aspect: molecular function
Evidence codes: IEA electronic annotation; ISS sequence or structural similarity

Genes annotated directly (1):
- F46F11.1 (Inositol hexakisphosphate and diphosphoinositol-pentakisphosphate kinase): enables, ISS; IEA
